GK (Homo sapiens): relations recorded in curated interaction databases

GK interacts with AIFM1 (BioGRID) [PMID 34079125]; AKAP1 (BioGRID) [PMID 32877691, 34079125]; AOX1 (BioGRID) [PMID 21988832]; APCS (BioGRID) [PMID 21988832]; APLNR (IntAct/BioGRID) [PMID 28514442, 33961781]; APOD (IntAct/BioGRID) [PMID 28514442]; AZGP1 (IntAct/BioGRID) [PMID 28514442]; BSG (BioGRID) [PMID 34709727]; C1QB (BioGRID) [PMID 26186194]; CCNF (BioGRID) [PMID 36114006]; CD70 (IntAct/BioGRID) [PMID 28514442, 33961781]; CFTR (IntAct) [PMID 36012204]; CHRM4 (IntAct/BioGRID) [PMID 28514442, 33961781]; CLPTM1L (BioGRID) [PMID 21988832]; CMTM8 (BioGRID) [PMID 33961781]; COX20 (BioGRID) [PMID 26186194]; CYP3A4 (BioGRID) [PMID 21988832]; DR1 (BioGRID) [PMID 33961781]; DYNLL1 (BioGRID) [PMID 14760703]; EHD4 (IntAct) [PMID 31585087]; EIF4G1 (BioGRID) [PMID 21988832]; ERGIC3 (BioGRID) [PMID 26186194]; EXD2 (BioGRID) [PMID 32877691]; FBXL4 (BioGRID) [PMID 32877691]; FBXO28 (BioGRID) [PMID 21988832].
GK interacts with FCGR3A (IntAct/BioGRID) [PMID 26186194, 28514442]; FCGR3B (BioGRID) [PMID 26186194]; FHIP2B (IntAct) [PMID 34882091]; FIS1 (BioGRID) [PMID 32877691]; FKBP8 (BioGRID) [PMID 32877691]; FOXS1 (IntAct/BioGRID) [PMID 25609649]; FPR2 (IntAct/BioGRID) [PMID 28514442, 33961781]; GHITM (IntAct/BioGRID) [PMID 28514442, 33961781]; GK2 (BioGRID) [PMID 33961781]; GK3 (IntAct) [PMID 28514442]; GPD1 (BioGRID) [PMID 21988832]; HBB (IntAct/BioGRID) [PMID 28514442]; IL13RA2 (IntAct/BioGRID) [PMID 28514442, 33961781]; IPO13 (BioGRID) [PMID 21988832]; MAGEA8 (BioGRID) [PMID 33961781]; MALL (BioGRID) [PMID 33961781]; MARCHF5 (BioGRID) [PMID 32877691]; MAVS (BioGRID) [PMID 32877691]; MFSD4A (IntAct/BioGRID) [PMID 28514442, 33961781]; MGARP (BioGRID) [PMID 33961781]; MGST3 (IntAct/BioGRID) [PMID 29568061]; MLH1 (BioGRID) [PMID 28514442, 33961781]; MLNR (BioGRID) [PMID 33961781]; MTCH1 (BioGRID) [PMID 32877691]; MTCH2 (BioGRID) [PMID 32877691].
GK interacts with MUC20 (IntAct/BioGRID) [PMID 28514442, 33961781]; NR4A1 (IntAct/BioGRID) [PMID 21988832]; NRP1 (BioGRID) [PMID 34709727]; OCIAD1 (BioGRID) [PMID 32877691]; OPLAH (BioGRID) [PMID 21988832]; PDCD1 (IntAct/BioGRID) [PMID 28514442, 33961781]; PMEL (IntAct/BioGRID) [PMID 28514442, 33961781]; PTGIR (IntAct/BioGRID) [PMID 28514442, 33961781]; PTH2R (BioGRID) [PMID 33961781]; PTPN1 (BioGRID) [PMID 32877691]; RHOT2 (BioGRID) [PMID 32877691]; RIC3 (BioGRID) [PMID 26186194]; RMDN3 (BioGRID) [PMID 32877691]; RSPRY1 (IntAct/BioGRID) [PMID 28514442, 33961781]; RXRA (BioGRID) [PMID 21988832]; SCGB1D2 (IntAct/BioGRID) [PMID 28514442]; SGCZ (BioGRID) [PMID 26186194]; SLAMF1 (BioGRID) [PMID 26186194, 33961781]; SLC22A6 (IntAct/BioGRID) [PMID 28514442, 33961781]; SLC22A8 (BioGRID) [PMID 33961781]; SLC25A46 (BioGRID) [PMID 32877691]; SLC2A12 (IntAct/BioGRID) [PMID 28514442, 33961781]; SLC2A9 (BioGRID) [PMID 33961781]; SLC5A6 (BioGRID) [PMID 33961781]; SLC5A8 (IntAct/BioGRID) [PMID 28514442, 33961781].
GK interacts with SLCO1B3 (BioGRID) [PMID 33961781]; SPACA1 (BioGRID) [PMID 26186194]; STUM (BioGRID) [PMID 33961781]; SULT1E1 (BioGRID) [PMID 26344197]; SV2A (BioGRID) [PMID 33961781]; SYP (IntAct/BioGRID) [PMID 28514442, 33961781]; TNF (IntAct/BioGRID) [PMID 26186194, 28514442, 33961781]; TOMM20 (IntAct/BioGRID) [PMID 29568061]; UBP1 (IntAct/BioGRID) [PMID 28514442]; VDAC1 (BioGRID) [PMID 35271311]; VSIG1 (IntAct/BioGRID) [PMID 28514442]; VSIG4 (IntAct/BioGRID) [PMID 26186194, 28514442, 33961781]; VSIG8 (IntAct/BioGRID) [PMID 28514442]; WBP1 (BioGRID) [PMID 26186194].